# chromatin DNA binding

Organism: Homo sapiens
Source: Harmonizome dataset GO Molecular Function Annotations 2023
Set type: molecular function
Association: gene-molecular function associations from curated gene annotations
Measurement: association by literature curation

Interacting selectively and non-covalently with DNA that is assembled into chromatin. (Gene Ontology, GO_0031490)

Genes (84):
- INSM1 (INSM transcriptional repressor 1)
- ZNF276 (zinc finger protein 276)
- MTA2 (metastasis associated 1 family member 2)
- SIRT6 (sirtuin 6)
- MACROH2A2 (macroH2A.2 histone)
- HR (HR lysine demethylase and nuclear receptor corepressor)
- H1-2 (H1.2 linker histone, cluster member)
- MBD2 (methyl-CpG binding domain protein 2)
- APEX1 (apurinic/apyrimidinic endodeoxyribonuclease 1)
- ZIC2 (Zic family zinc finger 2)
- SBNO1 (strawberry notch homolog 1)
- KDM6A (lysine demethylase 6A)
- GRHL2 (grainyhead like transcription factor 2)
- CTCF (CCCTC-binding factor)
- TOX4 (TOX high mobility group box family member 4)
- STAT3 (signal transducer and activator of transcription 3)
- RUVBL2 (RuvB like AAA ATPase 2)
- SUZ12 (SUZ12 polycomb repressive complex 2 subunit)
- H3Y1 (H3.Y histone 1)
- RBBP4 (RB binding protein 4, chromatin remodeling factor)
- H1-6 (H1.6 linker histone, cluster member)
- H1-4 (H1.4 linker histone, cluster member)
- SMARCA4 (SWI/SNF related BAF chromatin remodeling complex subunit ATPase 4)
- EP300 (EP300 lysine acetyltransferase)
- RELA (RELA proto-oncogene, NF-kB subunit)
- FOXC2 (forkhead box C2)
- PER1 (period circadian regulator 1)
- H1-1 (H1.1 linker histone, cluster member)
- RARA (retinoic acid receptor alpha)
- H3-5 (H3.5 histone)
- WBP2NL (WBP2 N-terminal like)
- PPARGC1A (PPARG coactivator 1 alpha)
- TOX2 (TOX high mobility group box family member 2)
- SMARCE1 (SWI/SNF related BAF chromatin remodeling complex subunit E1)
- MACROH2A1 (macroH2A.1 histone)
- HMGA2 (high mobility group AT-hook 2)
- WBP2 (WW domain binding protein 2)
- HDAC2 (histone deacetylase 2)
- ZFX (zinc finger protein X-linked)
- H2AZ1 (H2A.Z variant histone 1)
- CTCFL (CCCTC-binding factor like)
- SMARCC1 (SWI/SNF related BAF chromatin remodeling complex subunit C1)
- ATRX (ATRX chromatin remodeler)
- GRHL3 (grainyhead like transcription factor 3)
- HNRNPC (heterogeneous nuclear ribonucleoprotein C)
- HNRNPU (heterogeneous nuclear ribonucleoprotein U)
- H1-10 (H1.10 linker histone)
- POLE3 (DNA polymerase epsilon 3, accessory subunit)
- ACTN4 (actinin alpha 4)
- GATA1 (GATA binding protein 1)
- REPIN1 (replication initiator 1)
- UTY (ubiquitously transcribed tetratricopeptide repeat containing, Y-linked)
- TOX (thymocyte selection associated high mobility group box)
- RCC1 (regulator of chromosome condensation 1)
- KDM6B (lysine demethylase 6B)
- H1-3 (H1.3 linker histone, cluster member)
- GATAD2B (GATA zinc finger domain containing 2B)
- H1-7 (H1.7 linker histone)
- EZH2 (enhancer of zeste 2 polycomb repressive complex 2 subunit)
- SMARCC2 (SWI/SNF related BAF chromatin remodeling complex subunit C2)
- FOXO3 (forkhead box O3)
- KDM3B (lysine demethylase 3B)
- GRHL1 (grainyhead like transcription factor 1)
- H3-3A (H3.3 histone A)
- TOX3 (TOX high mobility group box family member 3)
- H1-0 (H1.0 linker histone)
- CLOCK (clock circadian regulator)
- HSF1 (heat shock transcription factor 1)
- DHX9 (DExH-box helicase 9)
- H1-5 (H1.5 linker histone, cluster member)
- ACTB (actin beta)
- NEUROG3 (neurogenin 3)
- CREBBP (CREB binding lysine acetyltransferase)
- CHD4 (chromodomain helicase DNA binding protein 4)
- MBD3 (methyl-CpG binding domain protein 3)
- H1-9P (H1.9 linker histone, pseudogene)
- ACTL6A (actin like 6A)
- KDM3A (lysine demethylase 3A)
- H1-8 (H1.8 linker histone)
- SMARCD2 (SWI/SNF related BAF chromatin remodeling complex subunit D2)
- SBNO2 (strawberry notch homolog 2)
- HDAC1 (histone deacetylase 1)
- SMARCB1 (SWI/SNF related BAF chromatin remodeling complex subunit B1)
- JMJD1C (jumonji domain containing 1C)

Link: http://amigo.geneontology.org/amigo/term/GO:0031490
